GO term: regulation of protein sumoylation
Species: Macaca mulatta
Database: Gene Ontology annotations
Description: Any process that modulates the frequency, rate or extent of the addition of SUMO groups to a protein.
Identifier: GO:0033233
Synonyms: regulation of sumoylation
Parent terms: is a regulation of protein modification by small protein conjugation or removal
Regulates: regulates protein sumoylation
Child terms with annotated genes: negative regulation of protein sumoylation (6); positive regulation of protein sumoylation (9)
Aspect: biological process
Evidence codes: IEA electronic annotation

Genes annotated directly (1):
- EGR1 (early growth response 1): involved in, IEA

Further genes annotated to more specific terms (15):
ARNT, CAPN3, CTNNB1, FSCB, GNL3, GNL3L, MUL1, PARK7, PIAS1, PIAS4, RELA, RWDD3, SAE1, TLCD4, UBA2
